Organism: Mus musculus
Source: CellMarker 2.0
Tissue: Embryos
Condition: normal

Marker genes (2):
- Col1a1 (collagen, type I, alpha 1): experiment (PMID 35021856)
- Ptn (pleiotrophin): experiment (PMID 35021856)

Cell type: Fibroblast, Embryos
Cell Ontology: CL:0000057
Papers: Single-Cell Transcriptome Analysis Reveals Embryonic Endothelial Heterogeneity at Spatiotemporal Level and Multifunctions of MicroRNA-126 in Mice. Arteriosclerosis, thrombosis, and vascular biology 2022 (PMID 35021856)
